Neutrophil, Bronchoalveolar lavage
Homo sapiens, CellMarker 2.0

Cell Ontology: CL:0000775
Papers: Circuits between infected macrophages and T cells in SARS-CoV-2 pneumonia. Nature 2021 (PMID 33429418)
Tissue: Bronchoalveolar lavage
Condition: normal

Marker genes (1):
- FUT4 (fucosyltransferase 4): reported as CD15; experiment (PMID 33429418)
